Organism: Danio rerio
Source: Alliance of Genome Resources disease annotations
Evidence codes: IEA electronic annotation

Associated genes (2):
- slc34a1a (solute carrier family 34 member 1a): implicated via orthology, IEA based on SLC34A1 (Hsa), Slc34a1 (Mmu)
- slc34a1b (solute carrier family 34 member 1b): implicated via orthology, IEA based on SLC34A1 (Hsa), Slc34a1 (Mmu)

Disease: hereditary hypophosphatemic rickets with hypercalciuria
A rickets that has material basis in increased serum 1,25-dihydroxyvitamin D levels and increased intestinal calcium absorption and is characterized by the presence of hypophosphatemia secondary to renal phosphate wasting, radiographic and/or histologic evidence of rickets, limb deformities, muscle weakness, and bone pain.
Identifier: DOID:0050947
Synonyms: AUTOSOMAL RECESSIVE HYPOPHOSPHATEMIC BONE DISEASE; HHRH; hypercalciuric rickets; hypophosphatemic rickets with hypercalciuria; SLC34A3-RELATED CONDITION; SLC34A3-RELATED DISORDERS
Parent terms: is a digenic disease; is a Hypercalciuria; is a Familial Hypophosphatemic Rickets
